spindle midzone assembly
Mus musculus, Gene Ontology annotations

The cell cycle process in which aggregation, arrangement and bonding together of a set of components to form the spindle midzone. The spindle midzone is the area in the center of the spindle where the spindle microtubules from opposite poles overlap.

Identifier: GO:0051255
Synonyms: spindle midzone biogenesis; spindle midzone biosynthesis; spindle midzone formation
Parent terms: is a microtubule-based process; is a cell cycle process; is a cellular component assembly; part of spindle assembly
Child terms with annotated genes: mitotic spindle midzone assembly (9); meiotic spindle midzone assembly (2)
Aspect: biological process
Evidence codes: IEA electronic annotation; ISO sequence orthology; ISS sequence or structural similarity

Genes annotated directly (2):
- Lzts2 (leucine zipper, putative tumor suppressor 2): involved in, IEA
- Ccdc69 (coiled-coil domain containing 69): involved in, ISS; ISO

Further genes annotated to more specific terms (10):
Aurkb, Birc5, Cdca8, Incenp, Kif23, Kif4, Map10, Mlh1, Prc1, Racgap1
